Structure: mushroom body pedunculus-medial lobe arborizing neuron 1
Species: Drosophila melanogaster
Database: Alliance of Genome Resources curated wild-type expression
Description: A neuron whose cell body is located on the inferior neuropils, lateral to the mushroom body calyx (Tanaka et al., 2008), in the dopaminergic PPL1 cluster (Aso et al., 2014). It develops from a larval mushroom body input neuron of the CP3 (DL2) lineage (Truman et al., 2023). The cell body fiber runs anteriormedially and diverges above the ellipsoid body (Tanaka et al., 2008). Its dendrite forms four main arbors, in the superior intermediate protocerebrum, superior medial protocerebrum, dorsal crepine and ventral crepine (Otto et al., 2020). Another fiber turns ventromedially and projects to the opposite hemisphere (Tanaka et al., 2008; Li et al., 2020). A third fiber (axonal) turns ventrolaterally, runs in front of the anterior surface of the gamma lobe and then below the gamma lobe, and arborizes in the spur of the gamma lobe (slice 1) and inner core of the pedunculus (Tanaka et al., 2008; Li et al., 2020; Otto et al., 2020). The contralateral fiber innervates the same mushroom body regions (Li et al., 2020). There are 1-2 neurons of this type per hemisphere (Aso et al., 2014; Li et al., 2020; Otto et al., 2020; Truman et al., 2023). It is involved in food odor attraction (Sayin et al., 2019).
Identifier: FBbt:00100243
Synonyms: MB-MP1; PPL1-01; PPL1-gamma1pedc; PPL101
Parent terms: is a primary neuron; is a mushroom body PPL1 neuron; is a adult DL2 lineage neuron

Genes expressed here (4):
- kra (krasavietz): (adult stage, in situ reporter) PMID:36095217
- Ddc (Dopa decarboxylase): (adult stage, in situ reporter) PMID:22807684
- ple (pale): (adult stage, in situ reporter) PMID:22807684; (adult stage, in situ reporter) PMID:23022067; 5 more
- IP3K2 (Inositol 1,4,5-triphosphate kinase 2): (adult stage, in situ reporter); (adult stage, in situ reporter) PMID:18395827; 1 more
